GO term: sodium ion binding
Species: Macaca mulatta
Database: Gene Ontology annotations
Description: Binding to a sodium ion (Na+).
Identifier: GO:0031402
Synonyms: Na+ ion binding
Parent terms: is a alkali metal ion binding
Aspect: molecular function
Evidence codes: IEA electronic annotation; ISS sequence or structural similarity

Genes annotated directly (1):
- SLC6A4 (solute carrier family 6 member 4): enables, IEA; ISS

Genes annotated directly: enables, IEA (6):
- AMELX (amelogenin X-linked)
- CAPN3 (calpain 3)
- PDXK (pyridoxal kinase)
- SCN8A (sodium voltage-gated channel alpha subunit 8)
- SLC34A2 (solute carrier family 34 member 2)
- TDG (thymine DNA glycosylase)
